Transcription factor: TBPL1 (TATA-box binding protein like 1)
Species: Homo sapiens
Database: ChEA3 tissue library, liver
Content: genes co-expressed with the factor in samples of this tissue

Co-expressed genes (300):
LANCL3, PRKAR2B, STON2, GRAP2, DNM3, RGS10, RGS6, INKA1, GP9, PIP4K2A, AKAP19, LIMS1, SCFD2, LGALS12, SH3BGRL, BEND2, ENKUR, GP1BA, TUBB1, SLFN14, TM6SF1, SVIP, GP6, E2F6P4, PF4,
MTURN, GFI1B, MED12L, BANK1, NT5C3A, PRR29, GNG11, PTCRA, ACRBP, EFHC2, ZNF271P, CAVIN2, TRAPPC3L, CMTM5, TMEM40, CCL5, FAM81B, SPX, AP000705.8, RP3-370M22.8, PIP4P2, PDE6H, SLC18A2, DDX11L1, PPBPP2,
TNNC2, MPIG6B, ATL1, ACCSL, MAP3K7CL, ALOX12, DAPP1, MAX, RGS18, ANKRD55, NT5C3AP1, PSTPIP2, TLK1, ARHGAP18, STMP1, NAT8B, TUBA8, RP11-142C4.5, SMIM5, FRMD3, RD3L, MBNL1, WHAMMP2, H2AC6, RP11-1180F24.1,
MLH3, PTP4A2P2, F13A1, CLK3P2, PLEKHA8P1, ARMC3, SNAP23, PDCD10, TREML1, RP11-628J14.1, LY6G6F, P2RY12, CTD-3214H19.16, SELP, ZNF438, CXCR2P1, GUCY1B1, GNG8, PTGS1, AGBL5, SKAP2, VN1R110P, PCP2, NRGN, SLC8A3,
ZNF185, RPL23AP37, SLA2, GLYATL1P1, DYTN, MARCHF2, CD226, CATSPER1, TRBV7-5, PXT1, CRBN, SH3BGRL2, GPR55, RAP2B, CPNE5, PCNP, MARCKSL1P2, LMOD3, CCT6A2P, RP11-550F7.1, ACSBG1, SCLT1, NCOA4, BPIFB3, KIF2A,
GLYATL1P2, OST4, RSU1, YPEL5, MFSD1, PRUNE1, AC007906.1, TRBV7-2, RRM2P3, TRAPPC2, LY6G5C, RP11-179A10.2, HACD4, CYP2F2P, ITGA2B, GLYATL2, TLR5, C12orf76, TPT1P4, RP11-420K14.3, RAB37, ASS1P1, CABP5, P2RX1, SSX2IP,
MMD, TRBV5-4, ZNF365, DNAH12, UIMC1, TTC33, SCGB1C2, CFAP161, RP11-578F21.9, RARRES2P4, TRBV7-4, PF4V1, CCDC175, ESAM, CNST, AL356053.1, POC1B, METTL21EP, ELOVL7, CETN4P, JSRP1, ZFAND1, RP11-142C4.4, DCLRE1A, GP5,
AP003068.18, TRPC2, DDX11L9, PCMTD1, SAXO6, SH3TC2, MPL, DDX11L16, RUFY1, NEXN, ARL6IP5, AP1S2, TREML3P, MAPRE2, SEC14L5, NT5M, PRIMPOL, PPBP, PVALB, TMEM91, MPP1, GP1BB, FYB1, BTK, MORC1,
CCT6A3P, RNF212B, DDX11L2, GGTA1P, GLA, FAM30C, LSMEM1, RSPH14, DIMT1, EMC3, H3C10, HNRNPA1P40, OR2B6, ARHGAP6, CARD16, H1-6, KIF28P, UBXN11, TMEM140, SCGB1C1, WHAMMP3, HMGB1, ITGB3, MCEMP1, C6orf62,
STX7, BEX3, GSTM5, AC093616.4, LAT, TRAPPC1, MIR1199, CEP20, PTGES3L, RP11-420K14.2, WFDC3, OR2L13, SNN, VAMP7, GNAZ, SHOC2, CEP44, PLAAT1, GPSM3, CHRNA2, ITM2A, DGKG, RABGAP1L, LYPLAL1, CAPZA2,
CARD19, ITGB3BP, PADI4, ANKDD1B, LOXHD1, SLC6A4, TP53TG3D, DRC7, TMC1, SRSF6, LY6G6D, FTH1P20, DDX11L10, KCTD20, PRTFDC1, CCDC7, TNFSF4, TMEM50A, FKBP1C, CMTM2, OR2B2, LGALSL, KCNA3, TRBV28, RAB27B,
ZGLP1, NCBP2L, RPA1, AQP10, SRSF8, AC006509.7, UBE2F, M1AP, FERMT3, PARVB, H3-3A, ADIPOR1, CMAHP, KIFAP3, TEX9, CD40LG, DAMA-236L13.19, ARPC1B, H2BC21, CEP162, GSTA6P, PCDHGA10, SPANXN4, PTPN18, RAB33A
